OOEP-AS1
Homo sapiens, Enrichr library lncHUB lncRNA Co-Expression

Set type: genes whose expression correlates most with the named gene across public RNA-seq samples
Resource: https://amp.pharm.mssm.edu/lnchub/

Genes (100):
- AEN (apoptosis enhancing nuclease)
- ANHX (anomalous homeobox)
- ARID3B (AT-rich interaction domain 3B)
- BEND3 (BEN domain containing 3)
- C19orf85 (chromosome 19 open reading frame 85)
- CDC25A (cell division cycle 25A)
- CECR2 (CECR2 histone acetyl-lysine reader)
- CLEC4D (C-type lectin domain family 4 member D)
- CPEB1 (cytoplasmic polyadenylation element binding protein 1)
- DCAF4 (DDB1 and CUL4 associated factor 4)
- DDX4 (DEAD-box helicase 4)
- DDX43 (DEAD-box helicase 43)
- DND1 (DND microRNA-mediated repression inhibitor 1)
- DNMT3B (DNA methyltransferase 3 beta)
- DPPA2 (developmental pluripotency associated 2)
- DPPA3 (developmental pluripotency associated 3)
- DPPA4 (developmental pluripotency associated 4)
- DPPA5 (developmental pluripotency associated 5)
- ERCC6L (ERCC excision repair 6 like DNA helicase)
- ERVW-1 (endogenous retrovirus group W member 1, envelope)
- FBXO36 (F-box protein 36)
- FRAT2 (FRAT regulator of Wnt signaling pathway 2)
- GDF3 (growth differentiation factor 3)
- GJA10 (gap junction protein alpha 10)
- HDGFL1 (HDGF like 1)
- HELLS (helicase, lymphoid specific)
- HES3 (hes family bHLH transcription factor 3)
- HIC2 (HIC ZBTB transcriptional repressor 2)
- HOXB1 (homeobox B1)
- HYAL4 (hyaluronidase 4)
- IGF2BP1 (insulin like growth factor 2 mRNA binding protein 1)
- IQCF1 (IQ motif containing F1)
- JARID2 (jumonji and AT-rich interaction domain containing 2)
- KHDC1L (KH domain containing 1 like)
- KHDC3L (KH domain containing 3 like, subcortical maternal complex member)
- KLRG2 (killer cell lectin like receptor G2)
- L1TD1 (LINE1 type transposase domain containing 1)
- LIN28A (lin-28 RNA binding posttranscriptional regulator A)
- LIN28B (lin-28 RNA binding posttranscriptional regulator B)
- LUZP4 (leucine zipper protein 4)
- MKRN1 (makorin ring finger protein 1)
- MRS2 (magnesium transporter MRS2)
- MSH2 (mutS homolog 2)
- MYBL2 (MYB proto-oncogene like 2)
- NANOG (Nanog homeobox)
- NANOGP8 (Nanog homeobox retrogene P8)
- NANOS3 (nanos C2HC-type zinc finger 3)
- NLRP2 (NLR family pyrin domain containing 2)
- NLRP7 (NLR family pyrin domain containing 7)
- NLRP9 (NLR family pyrin domain containing 9)
- NODAL (nodal growth differentiation factor)
- NR6A1 (nuclear receptor subfamily 6 group A member 1)
- NSMAF (neutral sphingomyelinase activation associated factor)
- OOEP (oocyte expressed protein)
- PHC1 (polyhomeotic homolog 1)
- PIM2 (Pim-2 proto-oncogene, serine/threonine kinase)
- POU5F1 (POU class 5 homeobox 1)
- POU5F1B (POU class 5 homeobox 1B)
- PRDM14 (PR/SET domain 14)
- PRR23A (proline rich 23A)
- RAB15 (RAB15, member RAS oncogene family)
- RBMXL2 (RBMX like 2)
- RNF17 (ring finger protein 17)
- SALL4 (spalt like transcription factor 4)
- SLC66A3 (solute carrier family 66 member 3)
- SLC7A3 (solute carrier family 7 member 3)
- SPATA22 (spermatogenesis associated 22)
- SPSB2 (splA/ryanodine receptor domain and SOCS box containing 2)
- TBPL2 (TATA-box binding protein like 2)
- TCL1B (TCL1 family AKT coactivator B)
- TEAD4 (TEA domain transcription factor 4)
- TENT5B (terminal nucleotidyltransferase 5B)
- TERF1 (telomeric repeat binding factor 1)
- TET1 (tet methylcytosine dioxygenase 1)
- TLE7 (TLE family member 7)
- TRIM60 (tripartite motif containing 60)
- TRIM71 (tripartite motif containing 71)
- TRIML2 (tripartite motif family like 2)
- USP28 (ubiquitin specific peptidase 28)
- UTF1 (undifferentiated embryonic cell transcription factor 1)
- VENTX (VENT homeobox)
- VRTN (vertebrae development associated)
- VSIG10 (V-set and immunoglobulin domain containing 10)
- WDHD1 (WD repeat and HMG-box DNA binding protein 1)
- WDR55 (WD repeat domain 55)
- WNT8A (Wnt family member 8A)
- ZFP42 (ZFP42 zinc finger protein)
- ZFP57 (ZFP57 zinc finger protein)
- ZNF492 (zinc finger protein 492)
- ZNF534 (zinc finger protein 534)
- ZNF578 (zinc finger protein 578)
- ZNF676 (zinc finger protein 676)
- ZNF716 (zinc finger protein 716)
- ZNF723 (zinc finger protein 723)
- ZNF728 (zinc finger protein 728)
- ZNF729 (zinc finger protein 729)
- ZNF98 (zinc finger protein 98)
- ZNF99 (zinc finger protein 99)
- ZSCAN10 (zinc finger and SCAN domain containing 10)
- ZYG11A (zyg-11 family member A, cell cycle regulator)
